Organism: Homo sapiens
Source: Harmonizome dataset NURSA Protein Complexes
Set type: protein complex
Association: protein-protein complex associations by identification of protein in complex recovered using IP-MS
Measurement: protein complex by immuno-precipitation followed by mass spectrometry

Genes (95):
ACTG1, API5, ARFGAP2, BEND3, C4B, CCT7, CEP170B, CHAMP1, CHD8, CLTCL1, COP1, CORO1C, CSF1R, DCD, DDX17, DDX39A, DDX3Y, DDX46, DDX5, DIDO1, DSP, EEF1A1, EEF1A2, EIF4A3, FHL3,
FTHL17, GCN1, GPSM1, GTF2I, GTF3C1, HCFC1, HDAC1, HLTF, HNRNPK, HNRNPU, HSP90AA1, HSP90AB1, HSPA1B, HSPA1L, HSPA2, HSPA5, HSPA6, HSPA8, HSPB1, IGFBP3, KHSRP, LMNA, MAD1L1, MOS, NCOA4,
NDRG1, NIPBL, NPM1, NUMA1, PARP1, PCBP1, PCBP2, PFKP, PHF10, POGZ, PPEF2, PRKDC, PRPF8, PTBP1, PUF60, RACGAP1, RAD50, RANGAP1, RAVER1, RFC5, RIF1, RPA1, RPRD2, RPS8, RUVBL2,
SAMD9, SEPTIN2, SEPTIN9, SFPQ, SLC46A3, SMARCA5, SPTAN1, TAOK3, TDP2, TOP2A, TPR, TUBA1C, TUBA3E, TUBB, TUBB2A, TUBB4B, TUBB6, TUBB7P, WIZ, XIRP2

Gene set: BL2267 (TDP1)
